G protein-coupled acetylcholine receptor activity
Rattus norvegicus, Gene Ontology annotations

Combining with acetylcholine and transmitting the signal across the membrane by activating an associated G-protein; promotes the exchange of GDP for GTP on the alpha subunit of a heterotrimeric G-protein complex.

Identifier: GO:0016907
Synonyms: acetylcholine receptor activity, G-protein coupled; G protein coupled acetylcholine receptor activity; G-protein coupled acetylcholine receptor activity; metabotropic acetylcholine receptor activity; muscarinic acetylcholine receptor activity
Parent terms: is a G protein-coupled amine receptor activity; is a acetylcholine receptor activity; is a G protein-coupled neurotransmitter receptor activity
Aspect: molecular function
Evidence codes: IBA biological aspect of ancestor; IDA direct assay; IEA electronic annotation; ISO sequence orthology; TAS traceable author statement

Genes annotated directly (5):
- Chrm1 (cholinergic receptor, muscarinic 1): enables, IDA PMID:12534975; IEA; IBA
- Chrm2 (cholinergic receptor, muscarinic 2): enables, IDA PMID:12534975; IEA; IBA; ISO
- Chrm3 (cholinergic receptor, muscarinic 3): enables, IDA PMID:12185001; IDA PMID:1527051; IEA; IBA; 1 more
- Chrm4 (cholinergic receptor, muscarinic 4): enables, TAS PMID:12048193; IEA; IBA; ISO
- Chrm5 (cholinergic receptor, muscarinic 5): enables, IDA PMID:2540186; IEA; IBA
